# maternal-to-zygotic transition of gene expression

Organism: Drosophila melanogaster
Source: Gene Ontology annotations
Aspect: biological process
Evidence codes: IDA direct assay

Any process that modulates the frequency, rate or extent of gene expression by which developmental control passes from the maternal genome to the zygotic genome.

Genes annotated directly (4):
- Trl (Trithorax-like): involved in, IDA PMID:26335634; IDA PMID:28676122; IDA PMID:33720012
- zld (zelda): involved in, IDA PMID:18931655; IDA PMID:22028662; IDA PMID:22028675; IDA PMID:26335633; 7 more
- Clamp (Chromatin-linked adaptor for MSL proteins): involved in, IDA PMID:34342574; IDA PMID:34849887
- orb2 (orb2): involved in, IDA PMID:41206465

Further genes annotated to more specific terms (3):
aub, me31B, twin

Identifier: GO:0160021
Parent terms: is a regulation of gene expression
Child terms with annotated genes: maternal mRNA clearance (4)
